# myoblast proliferation

Organism: Macaca mulatta
Source: Gene Ontology annotations
Aspect: biological process
Evidence codes: IEA electronic annotation

The multiplication or reproduction of myoblasts, resulting in the expansion of a myoblast cell population. A myoblast is a mononucleate cell type that, by fusion with other myoblasts, gives rise to the myotubes that eventually develop into skeletal muscle fibers.

Genes annotated directly (2):
- IGF1 (insulin like growth factor 1): involved in, IEA
- ATOH8 (atonal bHLH transcription factor 8): involved in, IEA

Identifier: GO:0051450
Parent terms: is a cell population proliferation
